PLATINUM
Homo sapiens, DGIdb

Targets (20):
- ABCB1 (ATP binding cassette subfamily B member 1): PharmGKB
- ATP7A (ATPase copper transporting alpha): NCI
- ATP7B (ATPase copper transporting beta): NCI
- CD74 (CD74 molecule): PharmGKB
- CSF2 (colony stimulating factor 2): NCI
- DDIT3 (DNA damage inducible transcript 3): NCI
- ERCC1 (ERCC excision repair 1, endonuclease non-catalytic subunit): PharmGKB
- ERCC2 (ERCC excision repair 2, TFIIH core complex helicase subunit): PharmGKB
- ERCC5 (ERCC excision repair 5, endonuclease): PharmGKB
- GSTP1 (glutathione S-transferase pi 1): PharmGKB
- HNF1B (HNF1 homeobox B): PharmGKB
- KLC3 (kinesin light chain 3): PharmGKB
- MAPK8 (mitogen-activated protein kinase 8): NCI
- RICTOR (RPTOR independent companion of MTOR complex 2): PharmGKB
- SLC2A1 (solute carrier family 2 member 1): PharmGKB
- STMN1 (stathmin 1): PharmGKB
- TYMS (thymidylate synthetase): PharmGKB
- TYMSOS (TYMS opposite strand RNA): PharmGKB
- XRCC1 (X-ray repair cross complementing 1): NCI, PharmGKB
- XRCC5 (X-ray repair cross complementing 5): PharmGKB
